Organism: Homo sapiens
Source: Rat Genome Database Pathway Ontology annotations
Evidence codes: ISO sequence orthology; TAS traceable author statement

Genes annotated directly (25):
- ACHE (acetylcholinesterase (Yt blood group)): TAS PMID:17786266
- AGRN (agrin): ISO PMID:23032192
- CHAT (choline O-acetyltransferase): TAS PMID:23677775
- CHRNA1 (cholinergic receptor nicotinic alpha 1 subunit): TAS PMID:19126755; ISO PMID:23032192
- CHRNA10 (cholinergic receptor nicotinic alpha 10 subunit): TAS PMID:19126755
- CHRNA2 (cholinergic receptor nicotinic alpha 2 subunit): TAS PMID:19126755
- CHRNA3 (cholinergic receptor nicotinic alpha 3 subunit): TAS PMID:19126755
- CHRNA4 (cholinergic receptor nicotinic alpha 4 subunit): TAS PMID:19126755
- CHRNA5 (cholinergic receptor nicotinic alpha 5 subunit): TAS PMID:19126755
- CHRNA6 (cholinergic receptor nicotinic alpha 6 subunit): TAS PMID:19126755
- CHRNA7 (cholinergic receptor nicotinic alpha 7 subunit): TAS PMID:19126755
- CHRNA9 (cholinergic receptor nicotinic alpha 9 subunit): TAS PMID:19126755
- CHRNB1 (cholinergic receptor nicotinic beta 1 subunit): TAS PMID:19126755; ISO PMID:23032192
- CHRNB2 (cholinergic receptor nicotinic beta 2 subunit): TAS PMID:19126755
- CHRNB3 (cholinergic receptor nicotinic beta 3 subunit): TAS PMID:19126755
- CHRNB4 (cholinergic receptor nicotinic beta 4 subunit): TAS PMID:19126755
- CHRND (cholinergic receptor nicotinic delta subunit): TAS PMID:19126755; ISO PMID:23032192
- CHRNE (cholinergic receptor nicotinic epsilon subunit): TAS PMID:19126755; ISO PMID:23032192
- CHRNG (cholinergic receptor nicotinic gamma subunit): TAS PMID:19126755; ISO PMID:23032192
- DOK7 (docking protein 7): ISO PMID:23032192
- LRP4 (LDL receptor related protein 4): ISO PMID:23032192
- MUSK (muscle associated receptor tyrosine kinase): ISO PMID:23032192
- RAPSN (receptor associated protein of the synapse): ISO PMID:23032192
- SLC18A3 (solute carrier family 18 member A3): TAS PMID:23677775
- SLC5A7 (solute carrier family 5 member 7): TAS PMID:23677775

Pathway: acetylcholine signaling pathway via nicotinic acetylcholine receptor
Activation of the pentameric ionotropic nicotinic acetylcholine receptor leads to membrane depolarization and subsequent excitatory transmission. A salient feature of presynaptic signaling is promoting the release of various neurotransmitters depending on the neuron expressing the receptors.
Identifier: PW:0000842
Parent terms: is a acetylcholine signaling pathway
